Curated Gene Ontology annotations of one organism
Evidence codes: IDA direct assay

cytolysis in another organism (biological process, GO:0051715)
- C0HLN7 (Cyclotide hyen-C): involved in, IDA PMID:32414842
- C0HLP5 (Cyclotide hyen-K): involved in, IDA PMID:32414842
- C0HLP2 (Cyclotide hyen-H): involved in, IDA PMID:32414842
- C0HLN9 (Cyclotide hyen-E): involved in, IDA PMID:32414842
- C0HLP3 (Cyclotide hyen-I): involved in, IDA PMID:32414842
- C0HLP1 (Cyclotide hyen-G): involved in, IDA PMID:32414842
- C0HLP6 (Cyclotide hyen-L): involved in, IDA PMID:32414842
- C0HLN8 (Cyclotide hyen-D): involved in, IDA PMID:32414842
- C0HLP8 (Cycloviolacin-O2): involved in, IDA PMID:32414842
- C0HLP0 (Cyclotide hyen-F): involved in, IDA PMID:32414842
- C0HLP4 (Cyclotide hyen-J): involved in, IDA PMID:32414842
- C0HLP7 (Cyclotide hyen-M): involved in, IDA PMID:32414842

defense response (biological process, GO:0006952)
- C0HLN7: involved in, IDA PMID:32414842
- C0HLP5: involved in, IDA PMID:32414842
- C0HLP2: involved in, IDA PMID:32414842
- C0HLN9: involved in, IDA PMID:32414842
- C0HLP3: involved in, IDA PMID:32414842
- C0HLP1: involved in, IDA PMID:32414842
- C0HLP6: involved in, IDA PMID:32414842
- C0HLN8: involved in, IDA PMID:32414842
- C0HLP8: involved in, IDA PMID:32414842
- C0HLP0: involved in, IDA PMID:32414842
- C0HLP4: involved in, IDA PMID:32414842
- C0HLP7: involved in, IDA PMID:32414842

hemolysis in another organism (biological process, GO:0044179)
- C0HLN8: involved in, IDA PMID:32414842

Organism: Pigea enneasperma
